ESCRT III complex assembly
Homo sapiens, Gene Ontology annotations

The aggregation, arrangement and bonding together of a set of components to form an ESCRT III complex.

Identifier: GO:1904902
Synonyms: ESCRT III complex formation
Parent terms: is a ESCRT complex assembly
Aspect: biological process
Evidence codes: NAS non-traceable author statement

Genes annotated directly (1):
- CHMP6 (charged multivesicular body protein 6): involved in, NAS PMID:20588296
